Organism: Homo sapiens
Source: Enrichr library Rare Diseases GeneRIF Gene Lists
Set type: genes associated with a disease
Resource: https://www.ncbi.nlm.nih.gov/gene/about-generif

Genes (13):
CENPF, ENPP2, FCGBP, FOXF1, HNF1B, ITGB4, MAPK1, MIR211, MYCN, PLAGL1, RFX6, SPINT2, TTC7A

Set: Jejunal atresia
